Organism: Homo sapiens
Source: Gene Ontology annotations
Aspect: biological process
Evidence codes: IEA electronic annotation; IEP expression pattern

Genes annotated directly (3):
- FOXE1 (forkhead box E1): involved in, IEP PMID:15494458
- EDNRB (endothelin receptor type B): involved in, IEA
- CHRD (chordin): involved in, IEA

GO term: chordate pharynx development
The process whose specific outcome is the progression of cordate pharynx over time, from its formation to the mature structure.
Identifier: GO:0160093
Parent terms: is a pharynx development
